Organism: Drosophila melanogaster
Source: Alliance of Genome Resources disease annotations
Evidence codes: IEA electronic annotation

Associated genes (2):
- RacGAP84C (Rac GTPase activating protein at 84C): implicated via orthology, IEA based on RACGAP1 (Hsa)
- tum (tumbleweed): implicated via orthology, IEA based on RACGAP1 (Hsa)

Disease: congenital dyserythropoietic anemia type IIIb
A congenital dyserythropoietic anemia characterized by macrocytic anemia, aberrant giant multinucleated erythroblasts in the bone marrow, and skull defects secondary to severe anemia with ineffective erythropoiesis and that has material basis in homozygous or compound heterozygous mutation in the RACGAP1 gene on chromosome 12q13.
Identifier: DOID:0051001
Synonyms: CDAN3B; CDA type IIIb; congenital dyserythropoietic anemia type IIIb, autosomal recessive
Parent terms: is a autosomal recessive disease; is a congenital dyserythropoietic anemia
